regulation of lysosomal membrane permeability
Bos taurus, Gene Ontology annotations

Any process that modulates the frequency, rate or extent of the passage or uptake of molecules by the lysosomal membrane.

Identifier: GO:0097213
Synonyms: regulation of lysosome membrane permeability
Parent terms: is a regulation of membrane permeability
Child terms with annotated genes: positive regulation of lysosomal membrane permeability (1)
Aspect: biological process
Evidence codes: IBA biological aspect of ancestor; ISS sequence or structural similarity

Genes annotated directly (4):
- F1MY67: involved in, IBA
- LAPTM4A (lysosomal protein transmembrane 4 alpha): involved in, IBA
- LAPTM4B (lysosomal protein transmembrane 4 beta): involved in, ISS; IBA
- LAPTM5 (lysosomal protein transmembrane 5): involved in, IBA
